Gene set: MP:0009125 decreased brown fat cell lipid droplet size
Species: Mus musculus
Database: Enrichr library MGI Mammalian Phenotype 2017
Set type: genes associated with a phenotype

Genes (10):
Lpin1, Cers6, Acer1, Ncoa3, Plin1, Gpd2, Prkg1, Kl, Lclat1, Acad8
